# negative regulation of pinocytosis

Organism: Bos taurus
Source: Gene Ontology annotations
Aspect: biological process
Evidence codes: IEA electronic annotation

Any process that stops, prevents, or reduces the frequency, rate or extent of pinocytosis. Pinocytosis is the process in which cells take in liquid material from their external environment; literally 'cell drinking'. Liquid is enclosed in vesicles, formed by invagination of the plasma membrane. These vesicles then move into the cell and pass their contents to endosomes.

Genes annotated directly (2):
- NR1H3 (nuclear receptor subfamily 1 group H member 3): involved in, IEA
- PROM2 (prominin 2): involved in, IEA

Identifier: GO:0048550
Synonyms: down regulation of pinocytosis; down-regulation of pinocytosis; downregulation of pinocytosis
Parent terms: is a negative regulation of endocytosis; is a regulation of pinocytosis
Regulates: negatively regulates pinocytosis
